# absent pinna reflex

Organism: Mus musculus
Source: Mouse Genome Informatics, Mammalian Phenotype annotations of single-gene genotypes

complete failure to respond to an auditory stimulus by a characteristic ear twitch

Genes whose perturbation gives this phenotype (89):
- A830031A19Rik (RIKEN cDNA A830031A19 gene): A830031A19Rik<tm1b(KOMP)Wtsi>/A830031A19Rik<tm1b(KOMP)Wtsi>
- Agap1 (ArfGAP with GTPase domain, ankyrin repeat and PH domain 1): Agap1<tm1a(EUCOMM)Wtsi>/Agap1<tm1a(EUCOMM)Wtsi>
- Ap2a2 (adaptor-related protein complex 2, alpha 2 subunit): Ap2a2<tm1b(EUCOMM)Wtsi>/Ap2a2<tm1b(EUCOMM)Wtsi>
- Atp2b2 (ATPase, Ca++ transporting, plasma membrane 2): Atp2b2<Obv>/Atp2b2<+> PMID:18974863; Atp2b2<Obv>/Atp2b2<Obv> PMID:18974863
- Atp6v0a4 (ATPase, H+ transporting, lysosomal V0 subunit A4): Atp6v0a4<tm1.1Fekf>/Atp6v0a4<tm1.1Fekf> PMID:22872862
- Bin2 (bridging integrator 2): Bin2<em1(IMPC)Wtsi>/Bin2<em1(IMPC)Wtsi>
- Cacna1d (calcium channel, voltage-dependent, L type, alpha 1D subunit): Cacna1d<tm1Hssh>/Cacna1d<tm1Hssh> PMID:11581302; Cacna1d<tm1Jst>/Cacna1d<tm1Jst> PMID:10929716; Cacna1d<tm1Jst>/Cacna1d<tm1Jst> PMID:12684182
- Camsap3 (calmodulin regulated spectrin-associated protein family, member 3): Camsap3<tm1a(EUCOMM)Wtsi>/Camsap3<tm1a(EUCOMM)Wtsi>
- Casp3 (caspase 3): Casp3<tm1Kin>/Casp3<tm1Kin> PMID:11374883
- Cdh23 (cadherin related 23 (otocadherin)): Cdh23<v-ngt>/Cdh23<v-ngt> PMID:11322776; Cdh23<v>/Cdh23<+> PMID:12121736; Cdh23<v-2J>/Cdh23<+> PMID:12121736; 3 more
- Cep250 (centrosomal protein 250): Cep250<tm1a(EUCOMM)Wtsi>/Cep250<tm1a(EUCOMM)Wtsi>
- compas: compas/compas
- Csnk1g3 (casein kinase 1, gamma 3): Csnk1g3<tm1a(EUCOMM)Wtsi>/Csnk1g3<tm1a(EUCOMM)Wtsi>
- Duoxa2 (dual oxidase maturation factor 2): Duoxa2<tm1b(KOMP)Wtsi>/Duoxa2<tm1b(KOMP)Wtsi>
- Eml1 (echinoderm microtubule associated protein like 1): Eml1<em1(IMPC)Wtsi>/Eml1<em1(IMPC)Wtsi>
- Emx2 (empty spiracles homeobox 2): Emx2<Pdo>/Emx2<+> PMID:15044845
- Espn (espin): Espn<tm1a(EUCOMM)Wtsi>/Espn<tm1a(EUCOMM)Wtsi>
- Fads3 (fatty acid desaturase 3): Fads3<tm1b(EUCOMM)Hmgu>/Fads3<tm1b(EUCOMM)Hmgu>
- Fbxo11 (F-box protein 11): Fbxo11<Jf>/Fbxo11<+> PMID:12943368
- Fbxo33 (F-box protein 33): Fbxo33<tm1b(EUCOMM)Wtsi>/Fbxo33<tm1b(EUCOMM)Wtsi>
- Fgf3 (fibroblast growth factor 3): Fgf3<tm1Mrc>/Fgf3<tm1Mrc> PMID:8223243
- Foxi1 (forkhead box I1): Foxi1<tm1Sven>/Foxi1<tm1Sven> PMID:9843211
- Gas2l2 (growth arrest-specific 2 like 2): Gas2l2<tm1a(KOMP)Wtsi>/Gas2l2<tm1a(KOMP)Wtsi>
- Gdap2 (ganglioside-induced differentiation-associated-protein 2): Gdap2<em1(IMPC)Wtsi>/Gdap2<em1(IMPC)Wtsi>
- Gena160: Gena160/Gena160<+>
- Gfi1 (growth factor independent 1 transcription repressor): Gfi1<tm4Tmo>/Gfi1<tm4Tmo> PMID:16397623; Gfi1<tm3(Gfib1)Tmo>/Gfi1<tm3(Gfib1)Tmo> PMID:16397623
- Gjb6 (gap junction protein, beta 6): Gjb6<tm1Kwi>/Gjb6<tm1Kwi> PMID:12490528
- Gpr152 (G protein-coupled receptor 152): Gpr152<tm1b(EUCOMM)Wtsi>/Gpr152<tm1b(EUCOMM)Wtsi>
- Gpsm2 (G-protein signalling modulator 2 (AGS3-like, C. elegans)): Gpsm2<tm1.2Fuma>/Gpsm2<tm1.2Fuma> PMID:26662512
- Gy (gyro deletion region): Gy/Y PMID:3460077
- hb (head bobber): hb/hb
- Ildr1 (immunoglobulin-like domain containing receptor 1): Ildr1<tm1(KOMP)Wtsi>/Ildr1<tm1(KOMP)Wtsi>
- Isl1 (ISL1 transcription factor, LIM/homeodomain): Isl1<Drsh>/Isl1<+> PMID:21936904
- Kcne1 (potassium voltage-gated channel, Isk-related subfamily, member 1): Kcne1<tm1Sfh>/Kcne1<tm1Sfh> PMID:15243133
- Kcnj10 (potassium inwardly-rectifying channel, subfamily J, member 10): Kcnj10<tm1Lst>/Kcnj10<tm1Lst> PMID:11788352
- Kcnq1 (potassium voltage-gated channel, subfamily Q, member 1): Kcnq1<tm2Kpfe>/Kcnq1<tm2Kpfe> PMID:15498462; Kcnq1<tm1Kpfe>/Kcnq1<tm1Kpfe> PMID:11226272
- Kdm5b (lysine demethylase 5B): Kdm5b<em1(IMPC)Wtsi>/Kdm5b<em1(IMPC)Wtsi>
- Kl (klotho): Kl<ecalc1>/Kl<ecalc1> PMID:25860694; Kl<ecalc2>/Kl<ecalc2> PMID:25860694
- Klc2 (kinesin light chain 2): Klc2<tm1e(EUCOMM)Wtsi>/Klc2<tm1e(EUCOMM)Wtsi>
- Ldhb (lactate dehydrogenase B): Ldhb<tm1b(KOMP)Wtsi>/Ldhb<tm1b(KOMP)Wtsi>
- Lmx1a (LIM homeobox transcription factor 1 alpha): Lmx1a<bsd>/Lmx1a<bsd> PMID:23226461; Lmx1a<mtl>/Lmx1a<mtl> PMID:23226461
- Lrba (LPS-responsive beige-like anchor): Lrba<em1(IMPC)Wtsi>/Lrba<em1(IMPC)Wtsi>
- Marveld2 (MARVEL (membrane-associating) domain containing 2): Marveld2<tm1Sats>/Marveld2<tm1Sats> PMID:26677943
- Mau2 (MAU2 sister chromatid cohesion factor): Mau2<tm1b(KOMP)Wtsi>/Mau2<+>
- Mcph1 (microcephaly, primary autosomal recessive 1): Mcph1<tm1a(EUCOMM)Wtsi>/Mcph1<tm1a(EUCOMM)Wtsi>; Mcph1<tm1a(EUCOMM)Wtsi>/Mcph1<tm1a(EUCOMM)Wtsi> PMID:24652767
- Minar2 (membrane integral NOTCH2 associated receptor 2): Minar2<tm1b(KOMP)Wtsi>/Minar2<tm1b(KOMP)Wtsi>
- Mir96 (microRNA 96): Mir96<Dmdo>/Mir96<Dmdo> PMID:19363478
- Mitf (melanogenesis associated transcription factor): Mitf<mi-enu5>/Mitf<mi-enu5> PMID:15081122; Mitf<mi-enu5>/Mitf<+> PMID:15081122
- Mkks (McKusick-Kaufman syndrome): Mkks<Gt(OST367255)Lex>/Mkks<Gt(OST367255)Lex> PMID:16170314
- Mms22l (MMS22-like, DNA repair protein): Mms22l<tm1a(EUCOMM)Wtsi>/Mms22l<+>
- Msl1 (male specific lethal 1): Msl1<em1(IMPC)Wtsi>/Msl1<+>
- Myo15a (myosin XVA): Myo15a<tm1a(EUCOMM)Wtsi>/Myo15a<tm1a(EUCOMM)Wtsi>
- Myo6 (myosin VI): Myo6<Mhdatlc>/Myo6<+> PMID:10900098; Myo6<chl>/Myo6<chl> PMID:23485424; Myo6<rsv>/Myo6<rsv> PMID:20224170
- Myo7a (myosin VIIA): Myo7a<sh1>/Myo7a<sh1> PMID:14198707; Myo7a<tm1a(EUCOMM)Wtsi>/Myo7a<tm1a(EUCOMM)Wtsi>
- Oard1 (O-acyl-ADP-ribose deacylase 1): Oard1<em1(IMPC)Wtsi>/Oard1<em1(IMPC)Wtsi>
- Ocm (oncomodulin): Ocm<tm1e(EUCOMM)Wtsi>/Ocm<tm1e(EUCOMM)Wtsi>
- Otof (otoferlin): Otof<deaf5Jcs>/Otof<deaf5Jcs> PMID:17967520
- Otog (otogelin): Otog<tm1Prs>/Otog<tm1Prs> PMID:10655058
- Peds1 (plasmanylethanolamine desaturase 1): Peds1<tm1a(KOMP)Wtsi>/Peds1<tm1a(KOMP)Wtsi>
- Pop4 (processing of precursor 4, ribonuclease P/MRP family, (S. cerevisiae)): Pop4<tm1a(EUCOMM)Wtsi>/Pop4<+>
- Pou4f3 (POU domain, class 4, transcription factor 3): Pou4f3<ddl>/Pou4f3<ddl>
- Ppil3 (peptidylprolyl isomerase (cyclophilin)-like 3): Ppil3<tm1b(EUCOMM)Wtsi>/Ppil3<tm1b(EUCOMM)Wtsi>
- Prkab1 (protein kinase, AMP-activated, beta 1 non-catalytic subunit): Prkab1<tm1b(KOMP)Wtsi>/Prkab1<tm1b(KOMP)Wtsi>
- Prss53 (serine protease 53): Prss53<em2(IMPC)Wtsi>/Prss53<em2(IMPC)Wtsi>
- Ptprq (protein tyrosine phosphatase receptor type Q): Ptprq<tm1Bow>/Ptprq<tm1Bow> PMID:14534255; Ptprq<tm2Bow>/Ptprq<tm2Bow> PMID:14534255
- Pycr2 (pyrroline-5-carboxylate reductase family, member 2): Pycr2<tm1a(EUCOMM)Wtsi>/Pycr2<tm1a(EUCOMM)Wtsi>
- Rasal2 (RAS protein activator like 2): Rasal2<tm1a(EUCOMM)Wtsi>/Rasal2<tm1a(EUCOMM)Wtsi>
- Rdx (radixin): Rdx<tm1Sts>/Rdx<tm1Sts> PMID:15314067
- Rgsc225: Rgsc225/Rgsc225<+>
- Rgsc95: Rgsc95/Rgsc95<+>
- Rida (reactive intermediate imine deaminase A homolog): Rida<tm1a(KOMP)Wtsi>/Rida<tm1a(KOMP)Wtsi>
- Rnf10 (ring finger protein 10): Rnf10<tm1b(KOMP)Wtsi>/Rnf10<tm1b(KOMP)Wtsi>
- Sall4 (spalt like transcription factor 4): Sall4<tm1Brd>/Sall4<+> PMID:17216607
- Scn8a (sodium channel, voltage-gated, type VIII, alpha): Scn8a<Clth>/Scn8a<+> PMID:19737145; Scn8a<Clth>/Scn8a<+> PMID:20057387
- Setd5 (SET domain containing 5): Setd5<tm1a(EUCOMM)Wtsi>/Setd5<+>
- Six1 (sine oculis-related homeobox 1): Six1<Cwe>/Six1<Cwe> PMID:19389353
- Slc12a2 (solute carrier family 12, member 2): Slc12a2<tm1Ges>/Slc12a2<tm1Ges> PMID:10480906
- Slc12a7 (solute carrier family 12, member 7): Slc12a7<tm1Tjj>/Slc12a7<tm1Tjj> PMID:11976689
- Slc20a2 (solute carrier family 20, member 2): Slc20a2<tm1a(EUCOMM)Wtsi>/Slc20a2<tm1a(EUCOMM)Wtsi>
- Slc25a21 (solute carrier family 25 (mitochondrial oxodicarboxylate carrier), member 21): Slc25a21<tm1a(KOMP)Wtsi>/Slc25a21<tm1a(KOMP)Wtsi>
- Slc26a4 (solute carrier family 26, member 4): Slc26a4<tm1Egr>/Slc26a4<tm1Egr> PMID:11152663; Slc26a4<loop>/Slc26a4<loop> PMID:20442411
- Spns2 (SPNS lysolipid transporter 2, sphingosine-1-phosphate): Spns2<tm1b(KOMP)Wtsi>/Spns2<tm1b(KOMP)Wtsi>; Spns2<tm1a(KOMP)Wtsi>/Spns2<tm1a(KOMP)Wtsi>; Spns2<tm1a(KOMP)Wtsi>/Spns2<tm1a(KOMP)Wtsi> PMID:24652767
- Sun1 (Sad1 and UNC84 domain containing 1): Sun1<tm1Mhan>/Sun1<tm1Mhan> PMID:23348741
- Tfap2a (transcription factor AP-2, alpha): Tfap2a<Mhdador>/Tfap2a<+> PMID:15181535
- Tram2 (translocating chain-associating membrane protein 2): Tram2<tm1a(KOMP)Wtsi>/Tram2<tm1a(KOMP)Wtsi>
- Ush1c (USH1 protein network component harmonin): Ush1c<tm1Bkts>/Ush1c<tm1Bkts> PMID:17174357; Ush1c<tm1a(KOMP)Wtsi>/Ush1c<tm1a(KOMP)Wtsi>
- Wbp2 (WW domain binding protein 2): Wbp2<tm2a(EUCOMM)Wtsi>/Wbp2<tm2a(EUCOMM)Wtsi>
- Wdr47 (WD repeat domain 47): Wdr47<tm1a(EUCOMM)Wtsi>/Wdr47<tm1a(EUCOMM)Wtsi>
- Zfp719 (zinc finger protein 719): Zfp719<tm1a(EUCOMM)Wtsi>/Zfp719<tm1a(EUCOMM)Wtsi>; Zfp719<tm1b(EUCOMM)Wtsi>/Zfp719<tm1b(EUCOMM)Wtsi>

Identifier: MP:0006358
Synonyms: absent ear twitch response; absent Preyer's reflex
Parent terms: is a abnormal pinna reflex
